microRNA set: syntaxin binding
Species: Homo sapiens
Database: miEAA, miRPathDB GO Molecular function mature

microRNAs (5):
hsa-miR-17-3p, hsa-miR-27a-5p, hsa-miR-3141, hsa-miR-647, hsa-miR-7854-3p
